Gene list: LUNG ADENOCARCINOMA
Species: Homo sapiens
Database: Enrichr library GWAS Catalog 2025
Set type: genes mapped to variants associated with a trait
Resource: https://www.ebi.ac.uk/gwas

Genes (98):
MICAL2 SSC5D CHRNB4 ROS1 TRPC6 GMFG CABLES1 RASSF3 FAM227B BPTF SBK2 COPS2 NR5A2 ZNF184 ADAMTS7 TLE3 DCBLD1 FAM3C LRP1B HLA-A CHRNA5 HLA-G SOX9 HHIPL1 ETAA1
MYNN ZZZ3 DCTN4 CNTLN CEACAM21 TEKT5 POLR1H CHRNA3 NUMBL RNASET2 TERT TP63 SECISBP2L DTWD1 GABBR1 FUT2 LPCAT1 BTNL2 TBK1 RAB31 MPHOSPH6 SPRED2 TLE1 PARM1 DLC1
ZFP3 MOG GIPC2 MPZL2 AFTPH GALK2 EN1 EPHX2 MDGA2 ATP8B4 ACTRT3 MIGA1 NCOA1 CYP2A6 HSD17B2 FGF7 ACTR2 SLK NRG1 CLU HLA-DQA1 PDE3A NKD2 CLPTM1L TFPI
NAF1 HLA-DRB1 SLC52A1 PARVA CDCA7 RPL10L AK5 TRMT9B AQP7 PTPRZ1 MORF4L1 STN1 DNAJB4 AQP3 IRF4 BAG6 SBF2 LRFN1 APOM CCDC85C SLC12A7 MTAP CEACAM4
